Organism: Homo sapiens
Source: Enrichr library Rummagene signatures
Set type: gene sets mined from supplementary tables of open-access papers
Resource: https://rummagene.com/

Labelled up (281):
ABCC3, ABCC4, ABCG8, ABHD3, ACE, ACKR4, ADAM8, ADGRL3, ADM2, AGTR1, AGTR2, AMH, AMPD3, ANO5, APOA1, ARF3, ARMC2, ARMC3, BACH1, BAG2, BCL3, BMPER, BRSK2, BTAF1, C1QA,
C1S, CALD1, CASD1, CASP2, CATIP, CAVIN2, CCL19, CCN2, CCND2, CD22, CD226, CD247, CD300LB, CELF3, CEP55, CERKL, CFAP221, CFAP251, CFTR, CGNL1, CHPF2, CILK1, CLSTN3, CMC1, CMKLR2,
CPAP, CPT1A, CPXM1, CRHBP, CROCC, CRYL1, CSPP1, CXCL12, CXCR4, DAW1, DCLK3, DIP2C, DLEC1, DNAAF2, DNAAF4, DNAI3, DNAI4, DNHD1, DOCK2, DRC1, DRC5, DRP2, DTD2, DZIP1, E2F7,
EDN2, EDN3, EEF1A1, EEF1A1P5, EFHC1, EFHC2, ELN, EMB, ENO4, ENPP2, ERBB3, ERBB4, ESM1, EVA1A, EYA2, F13A1, FABP7, FAT2, FAT3, FGFR3, FGL1, FIBIN, FKBP5, FLOT2, FN1,
FOLH1, FOLH1B, FOXL2, FOXN3, FOXO3, FYB1, G6PC1, G6PD, GAB3, GAS2, GGH, GJB1, GPA33, GRAP, GRAPL, GRIA1, GRIA3, GRID2, GRIK5, GSKIP, HCN4, HDAC7, HEG1, HFM1, HSF5,
HSPA9, HTR1B, HYDIN, ID4, IGF2, IGFBP5, IL1R1, INHA, INHBB, IRS2, ITPKB, JAG1, KCNA1, KCNIP3, KCNJ2, KCNN2, KCNS1, KIF17, KIF1A, KIF1B, KIF27, KIF5C, KLF3, LAT2, LDLR,
LFNG, LGMN, LIFR, LMO3, LRFN2, LRP1B, LTBP3, MAFB, MAFG, MAGI3, MALT1, MAP3K20, MARCO, MDGA1, MEIOB, MERTK, MMP14, MMP25, MMP9, MORN4, MPND, MPRIP, MRC1, MRPL28, MSH2,
MXRA8, MYO1G, NAAA, NACA, NAT8, NAT8B, NECTIN2, NEK5, NGB, NLRC3, NMT1, NPHS1, NPR2, NRP2, NSMF, NSUN5, NSUN5P2, NTF4, NUPR1, OGFR, OPRM1, OTOGL, OVCH2, PADI2, PAQR4,
PARD3B, PCBP4, PCDH7, PDK2, PIM1, PKDCC, PLCZ1, PLD3, PLEC, PLEK2, PLVAP, POSTN, PPP1CB, PRR33, PTAFR, PTPRE, PYGM, RAP1B, RAP1BL, RDH12, REC8, RGCC, RHEB, RHOG, RHOU,
RNF32, RSPH1, RUNX2, RUNX3, RYK, SALL3, SERPINF1, SGCZ, SGK1, SH2B2, SLC43A2, SMOC1, SNED1, SOAT1, SOCS3, SOX9, SPAG1, SPAG6, SPEF2, STC2, STMN1, STOM, STPG1, STX19, SUMO3,
SYCE1, SYCP3, SYT12, SYT7, TBPL2, TBX1, TCFL5, TEKT1, TENM3, TF, TFEC, TGFB3, TGM2, TNNT2, TOX2, TRIO, TTLL6, TTLL7, TUB, TULP3, UCP2, VASN, VGLL4, VWA1, VWA7,
WASF3, WHRN, ZBBX, ZBED4, ZEB2, ZFP2

Gene set: PMC10127409-40850 2022 155 MOESM2 ESM.xlsx-Table S13-Table S13 The Expression Of Up-Regulated For DEGs For EI Vs F During Sex Change
Study: PMC10127409
